Triose-phosphate transporter domain
Homo sapiens, Harmonizome dataset InterPro Predicted Protein Domain Annotations

Link: https://www.ebi.ac.uk/interpro/entry/IPR004853
Set type: protein domain
Association: protein-protein domain associations by sequence similarity to domain signatures
Measurement: association by computational motif search

Genes (9):
SLC35C1, SLC35D1, SLC35D2, SLC35D3, SLC35E1, SLC35E2B, SLC35E3, SLC35E4, SLC35H1
